cardiac arrhythmia, ankyrin-B-related
Homo sapiens, GenCC gene-disease validity submissions

Identifier: MONDO:0010958

Genes (1):
- ANK2 (ankyrin 2): limited (autosomal dominant, Ambry Genetics); limited (unknown, Labcorp Genetics (formerly Invitae)) PMID:12571597 PMID:15178757; limited (autosomal dominant, PanelApp Australia) PMID:31983240
